Organism: Rattus norvegicus
Source: Alliance of Genome Resources disease annotations
Evidence codes: IEA electronic annotation

Associated genes (1):
- Col10a1 (collagen type X alpha 1 chain): implicated via orthology, IEA based on COL10A1 (Hsa), Col10a1 (Mmu)

Disease: Schmid metaphyseal chondrodysplasia
A metaphyseal dysplasia that results in dwarfism and bowed legs.
Identifier: DOID:0080021
Synonyms: COL10A1-RELATED CONDITION; COL10A1-RELATED DISORDERS; dwarfism, Schmid metaphyseal chondrodysplasia; Japanese type spondylometaphyseal dysplasia; MCDS; METAPHYSEAL CHONDRODYSPLASIA, SCHMID TYPE
Parent terms: is a metaphyseal dysplasia; is a Metaphyseal Chondrodysplasia
